Organism: Homo sapiens
Source: DisGeNET, all sources
Class: Neoplastic Process

Score 0.1 to 0.3 (1):
ERBB2

Score below 0.1, mostly text-mined (78):
- KRT19 (keratin 19)
- TP53 (tumor protein p53)
- CEACAM5 (CEA cell adhesion molecule 5)
- AR (androgen receptor)
- KRT7 (keratin 7)
- CD274 (CD274 molecule)
- CDH1 (cadherin 1)
- CDKN2A (cyclin dependent kinase inhibitor 2A)
- CTNNB1 (catenin beta 1)
- GATA3 (GATA binding protein 3)
- MRC1 (mannose receptor C-type 1)
- PIK3CA (phosphatidylinositol-4,5-bisphosphate 3-kinase catalytic subunit alpha)
- PIP (prolactin induced protein)
- AHR (aryl hydrocarbon receptor)
- AKT1 (AKT serine/threonine kinase 1)
- CAMP (cathelicidin antimicrobial peptide)
- CDK4 (cyclin dependent kinase 4)
- CEACAM3 (CEA cell adhesion molecule 3)
- CEACAM7 (CEA cell adhesion molecule 7)
- CTAG1B (cancer/testis antigen 1B)
- CTLA4 (cytotoxic T-lymphocyte associated protein 4)
- EGFR (epidermal growth factor receptor)
- ESR1 (estrogen receptor 1)
- FOXA1 (forkhead box A1)
- IL4 (interleukin 4)
- LDHA (lactate dehydrogenase A)
- MMP7 (matrix metallopeptidase 7)
- MMP12 (matrix metallopeptidase 12)
- MMP19 (matrix metallopeptidase 19)
- MSH2 (mutS homolog 2)
- MUC5AC (mucin 5AC, oligomeric mucus/gel-forming)
- MYB (MYB proto-oncogene, transcription factor)
- NUCLEOLIN (nucleolin multifunctional protein)
- NEU1 (neuraminidase 1)
- PIK3CB (phosphatidylinositol-4,5-bisphosphate 3-kinase catalytic subunit beta)
- PIK3CD (phosphatidylinositol-4,5-bisphosphate 3-kinase catalytic subunit delta)
- PIK3CG (phosphatidylinositol-4,5-bisphosphate 3-kinase catalytic subunit gamma)
- MAPK1 (mitogen-activated protein kinase 1)
- MAPK3 (mitogen-activated protein kinase 3)
- PSG2 (pregnancy specific beta-1-glycoprotein 2)
- PTK2 (protein tyrosine kinase 2)
- RAF1 (Raf-1 proto-oncogene, serine/threonine kinase)
- RB1 (RB transcriptional corepressor 1)
- RPE65 (retinoid isomerohydrolase RPE65)
- CCL2 (C-C motif chemokine ligand 2)
- CCL17 (C-C motif chemokine ligand 17)
- CCL20 (C-C motif chemokine ligand 20)
- STAT5A (signal transducer and activator of transcription 5A)
- TERT (telomerase reverse transcriptase)
- TP73 (tumor protein p73)
- UVRAG (UV radiation resistance associated)
- WNT1 (Wnt family member 1)
- XRCC1 (X-ray repair cross complementing 1)
- CXCR4 (C-X-C motif chemokine receptor 4)
- TNFSF11 (TNF superfamily member 11)
- TP63 (tumor protein p63)
- TNFRSF11A (TNF receptor superfamily member 11a)
- NEURL1 (neuralized E3 ubiquitin protein ligase 1)
- CD163 (CD163 molecule)
- LITAF (lipopolysaccharide induced TNF factor)
- TUBB3 (tubulin beta 3 class III)
- DLC1 (DLC1 Rho GTPase activating protein)
- PDPN (podoplanin)
- CKAP4 (cytoskeleton associated protein 4)
- ZHX2 (zinc fingers and homeoboxes 2)
- SMUG1 (single-strand-selective monofunctional uracil-DNA glycosylase 1)
- IL23A (interleukin 23 subunit alpha)
- KRT20 (keratin 20)
- ACKR3 (atypical chemokine receptor 3)
- VTCN1 (V-set domain containing T cell activation inhibitor 1)
- CD276 (CD276 molecule)
- ARHGAP24 (Rho GTPase activating protein 24)
- SLC45A3 (solute carrier family 45 member 3)
- CTAG1A (cancer/testis antigen 1A)
- LIAT1 (ligand of ATE1)
- MIR155 (microRNA 155)
- MIR31 (microRNA 31)
- H3P10 (H3 histone pseudogene 10)

Disease: Paget Disease Extramammary
UMLS: C0030186
